Golgi to plasma membrane transport (GO:0006893)
Homo sapiens, miEAA, GO Annotations indirect mature

microRNAs (540):
hsa-let-7a-5p, hsa-let-7b-5p, hsa-let-7c-5p, hsa-let-7d-5p, hsa-let-7e-5p, hsa-let-7f-2-3p, hsa-let-7f-5p, hsa-let-7g-5p, hsa-let-7i-5p, hsa-miR-1-3p, hsa-miR-101-3p, hsa-miR-103a-2-5p, hsa-miR-103a-3p, hsa-miR-105-5p, hsa-miR-106a-5p, hsa-miR-106b-5p, hsa-miR-107, hsa-miR-1180-3p, hsa-miR-1184, hsa-miR-1185-1-3p, hsa-miR-1185-2-3p, hsa-miR-1205, hsa-miR-1206, hsa-miR-122-5p, hsa-miR-1226-3p,
hsa-miR-1227-3p, hsa-miR-1228-5p, hsa-miR-1233-5p, hsa-miR-124-3p, hsa-miR-1244, hsa-miR-1247-3p, hsa-miR-1248, hsa-miR-1249-5p, hsa-miR-1250-3p, hsa-miR-1252-3p, hsa-miR-1262, hsa-miR-1265, hsa-miR-1272, hsa-miR-1273h-5p, hsa-miR-1277-5p, hsa-miR-128-3p, hsa-miR-1285-3p, hsa-miR-129-5p, hsa-miR-1293, hsa-miR-1295b-3p, hsa-miR-1301-3p, hsa-miR-1304-3p, hsa-miR-1307-3p, hsa-miR-130a-3p, hsa-miR-130b-3p,
hsa-miR-130b-5p, hsa-miR-132-3p, hsa-miR-1321, hsa-miR-1322, hsa-miR-136-5p, hsa-miR-138-1-3p, hsa-miR-140-5p, hsa-miR-142-5p, hsa-miR-143-3p, hsa-miR-143-5p, hsa-miR-144-3p, hsa-miR-148a-3p, hsa-miR-148b-5p, hsa-miR-149-3p, hsa-miR-150-5p, hsa-miR-153-5p, hsa-miR-1539, hsa-miR-155-5p, hsa-miR-15a-5p, hsa-miR-15b-5p, hsa-miR-16-1-3p, hsa-miR-16-5p, hsa-miR-17-3p, hsa-miR-17-5p, hsa-miR-1827,
hsa-miR-186-3p, hsa-miR-186-5p, hsa-miR-187-5p, hsa-miR-1909-3p, hsa-miR-190a-3p, hsa-miR-191-5p, hsa-miR-1910-3p, hsa-miR-1913, hsa-miR-195-5p, hsa-miR-196a-3p, hsa-miR-196a-5p, hsa-miR-196b-5p, hsa-miR-197-3p, hsa-miR-1976, hsa-miR-199a-3p, hsa-miR-199b-3p, hsa-miR-19b-3p, hsa-miR-203a-3p, hsa-miR-203a-5p, hsa-miR-204-5p, hsa-miR-205-3p, hsa-miR-20a-5p, hsa-miR-20b-5p, hsa-miR-21-5p, hsa-miR-210-5p,
hsa-miR-211-5p, hsa-miR-214-5p, hsa-miR-216a-3p, hsa-miR-216b-5p, hsa-miR-218-1-3p, hsa-miR-218-5p, hsa-miR-22-5p, hsa-miR-221-3p, hsa-miR-222-3p, hsa-miR-222-5p, hsa-miR-224-3p, hsa-miR-224-5p, hsa-miR-2276-3p, hsa-miR-2276-5p, hsa-miR-2392, hsa-miR-23a-3p, hsa-miR-24-3p, hsa-miR-25-3p, hsa-miR-2681-5p, hsa-miR-26a-5p, hsa-miR-26b-5p, hsa-miR-27a-3p, hsa-miR-27b-3p, hsa-miR-298, hsa-miR-299-5p,
hsa-miR-29a-3p, hsa-miR-29b-3p, hsa-miR-29c-3p, hsa-miR-301a-3p, hsa-miR-301b-3p, hsa-miR-302c-5p, hsa-miR-3074-5p, hsa-miR-30a-5p, hsa-miR-30b-3p, hsa-miR-30b-5p, hsa-miR-30c-1-3p, hsa-miR-30c-2-3p, hsa-miR-30c-5p, hsa-miR-30d-5p, hsa-miR-30e-5p, hsa-miR-31-5p, hsa-miR-3122, hsa-miR-3127-3p, hsa-miR-3127-5p, hsa-miR-3128, hsa-miR-3129-5p, hsa-miR-3133, hsa-miR-3135b, hsa-miR-3143, hsa-miR-3145-3p,
hsa-miR-3149, hsa-miR-3150b-3p, hsa-miR-3152-5p, hsa-miR-3158-5p, hsa-miR-3162-5p, hsa-miR-3165, hsa-miR-3168, hsa-miR-3175, hsa-miR-3183, hsa-miR-3186-5p, hsa-miR-3187-5p, hsa-miR-3190-5p, hsa-miR-3194-3p, hsa-miR-32-5p, hsa-miR-3200-3p, hsa-miR-320a-3p, hsa-miR-320b, hsa-miR-320c, hsa-miR-320d, hsa-miR-324-3p, hsa-miR-325, hsa-miR-329-5p, hsa-miR-331-3p, hsa-miR-335-3p, hsa-miR-338-5p,
hsa-miR-33a-5p, hsa-miR-34a-3p, hsa-miR-3612, hsa-miR-3613-3p, hsa-miR-3622b-5p, hsa-miR-363-3p, hsa-miR-363-5p, hsa-miR-3646, hsa-miR-3652, hsa-miR-3664-5p, hsa-miR-3666, hsa-miR-3667-3p, hsa-miR-3668, hsa-miR-367-3p, hsa-miR-3671, hsa-miR-3680-3p, hsa-miR-3681-3p, hsa-miR-3681-5p, hsa-miR-3682-3p, hsa-miR-3689a-3p, hsa-miR-3689b-3p, hsa-miR-3689c, hsa-miR-3691-3p, hsa-miR-3691-5p, hsa-miR-370-3p,
hsa-miR-371a-5p, hsa-miR-373-3p, hsa-miR-375-3p, hsa-miR-380-5p, hsa-miR-382-3p, hsa-miR-383-3p, hsa-miR-383-5p, hsa-miR-3913-5p, hsa-miR-3918, hsa-miR-3919, hsa-miR-3922-5p, hsa-miR-3923, hsa-miR-3926, hsa-miR-3927-3p, hsa-miR-3929, hsa-miR-3945, hsa-miR-410-3p, hsa-miR-423-5p, hsa-miR-4252, hsa-miR-4253, hsa-miR-4258, hsa-miR-4280, hsa-miR-4284, hsa-miR-4295, hsa-miR-4302,
hsa-miR-432-3p, hsa-miR-4327, hsa-miR-4421, hsa-miR-4429, hsa-miR-4430, hsa-miR-4432, hsa-miR-4433a-3p, hsa-miR-4438, hsa-miR-4446-3p, hsa-miR-4446-5p, hsa-miR-4458, hsa-miR-4466, hsa-miR-4474-5p, hsa-miR-4478, hsa-miR-4480, hsa-miR-4483, hsa-miR-4492, hsa-miR-4494, hsa-miR-4498, hsa-miR-449b-3p, hsa-miR-4500, hsa-miR-4505, hsa-miR-450a-1-3p, hsa-miR-450b-5p, hsa-miR-4510,
hsa-miR-451b, hsa-miR-4520-3p, hsa-miR-4522, hsa-miR-4537, hsa-miR-454-3p, hsa-miR-455-3p, hsa-miR-4638-5p, hsa-miR-4640-5p, hsa-miR-4648, hsa-miR-4649-3p, hsa-miR-4654, hsa-miR-4660, hsa-miR-4668-3p, hsa-miR-4672, hsa-miR-4680-5p, hsa-miR-4689, hsa-miR-4690-3p, hsa-miR-4696, hsa-miR-4698, hsa-miR-4701-3p, hsa-miR-4703-3p, hsa-miR-4707-3p, hsa-miR-4710, hsa-miR-4712-5p, hsa-miR-4720-3p,
hsa-miR-4720-5p, hsa-miR-4722-5p, hsa-miR-4723-3p, hsa-miR-4726-5p, hsa-miR-4728-5p, hsa-miR-4731-5p, hsa-miR-4735-5p, hsa-miR-4739, hsa-miR-4746-3p, hsa-miR-4749-3p, hsa-miR-4753-3p, hsa-miR-4755-5p, hsa-miR-4756-3p, hsa-miR-4756-5p, hsa-miR-4760-3p, hsa-miR-4768-3p, hsa-miR-4769-5p, hsa-miR-4770, hsa-miR-4772-3p, hsa-miR-4773, hsa-miR-4774-3p, hsa-miR-4775, hsa-miR-4778-3p, hsa-miR-4779, hsa-miR-4784,
hsa-miR-4786-5p, hsa-miR-4793-3p, hsa-miR-4797-5p, hsa-miR-4799-3p, hsa-miR-4802-3p, hsa-miR-4804-3p, hsa-miR-484, hsa-miR-485-5p, hsa-miR-495-3p, hsa-miR-499b-5p, hsa-miR-5001-5p, hsa-miR-5006-3p, hsa-miR-5011-5p, hsa-miR-503-5p, hsa-miR-504-3p, hsa-miR-5047, hsa-miR-507, hsa-miR-508-5p, hsa-miR-5088-3p, hsa-miR-5088-5p, hsa-miR-5089-5p, hsa-miR-512-5p, hsa-miR-5189-5p, hsa-miR-5197-3p, hsa-miR-519a-3p,
hsa-miR-519b-3p, hsa-miR-519c-3p, hsa-miR-519d-3p, hsa-miR-522-3p, hsa-miR-526b-3p, hsa-miR-539-5p, hsa-miR-542-3p, hsa-miR-542-5p, hsa-miR-544b, hsa-miR-545-3p, hsa-miR-548aa, hsa-miR-548ae-3p, hsa-miR-548ah-3p, hsa-miR-548aj-3p, hsa-miR-548am-3p, hsa-miR-548ap-3p, hsa-miR-548aq-3p, hsa-miR-548as-3p, hsa-miR-548at-3p, hsa-miR-548ay-3p, hsa-miR-548c-3p, hsa-miR-548e-5p, hsa-miR-548j-3p, hsa-miR-548s, hsa-miR-548t-3p,
hsa-miR-548v, hsa-miR-548x-3p, hsa-miR-551b-5p, hsa-miR-552-3p, hsa-miR-557, hsa-miR-5582-3p, hsa-miR-5582-5p, hsa-miR-5584-3p, hsa-miR-5585-3p, hsa-miR-5586-3p, hsa-miR-5586-5p, hsa-miR-5588-3p, hsa-miR-5588-5p, hsa-miR-5589-5p, hsa-miR-5590-3p, hsa-miR-561-5p, hsa-miR-563, hsa-miR-5680, hsa-miR-5682, hsa-miR-5685, hsa-miR-5688, hsa-miR-5691, hsa-miR-5692a, hsa-miR-5692b, hsa-miR-5692c,
hsa-miR-5693, hsa-miR-5695, hsa-miR-5696, hsa-miR-5698, hsa-miR-5699-3p, hsa-miR-570-3p, hsa-miR-5787, hsa-miR-579-3p, hsa-miR-585-5p, hsa-miR-590-3p, hsa-miR-591, hsa-miR-595, hsa-miR-599, hsa-miR-607, hsa-miR-6076, hsa-miR-6088, hsa-miR-6089, hsa-miR-612, hsa-miR-6127, hsa-miR-6129, hsa-miR-6130, hsa-miR-6132, hsa-miR-6133, hsa-miR-6134, hsa-miR-615-3p,
hsa-miR-619-5p, hsa-miR-623, hsa-miR-625-3p, hsa-miR-627-3p, hsa-miR-642a-3p, hsa-miR-642a-5p, hsa-miR-642b-3p, hsa-miR-648, hsa-miR-6499-3p, hsa-miR-650, hsa-miR-6501-3p, hsa-miR-6502-3p, hsa-miR-6504-3p, hsa-miR-6506-5p, hsa-miR-6507-3p, hsa-miR-651-5p, hsa-miR-6511a-5p, hsa-miR-6511b-5p, hsa-miR-6512-3p, hsa-miR-6513-3p, hsa-miR-6513-5p, hsa-miR-6516-3p, hsa-miR-6516-5p, hsa-miR-652-3p, hsa-miR-656-3p,
hsa-miR-659-3p, hsa-miR-661, hsa-miR-664b-3p, hsa-miR-665, hsa-miR-6716-5p, hsa-miR-6720-5p, hsa-miR-6722-3p, hsa-miR-6727-5p, hsa-miR-6735-3p, hsa-miR-6736-3p, hsa-miR-6736-5p, hsa-miR-6739-3p, hsa-miR-6741-3p, hsa-miR-6742-3p, hsa-miR-6745, hsa-miR-6748-3p, hsa-miR-6748-5p, hsa-miR-675-5p, hsa-miR-6756-3p, hsa-miR-6756-5p, hsa-miR-6757-5p, hsa-miR-6762-5p, hsa-miR-6765-3p, hsa-miR-6766-5p, hsa-miR-6768-5p,
hsa-miR-6769a-5p, hsa-miR-6769b-3p, hsa-miR-6769b-5p, hsa-miR-6776-5p, hsa-miR-6777-5p, hsa-miR-6778-5p, hsa-miR-6779-5p, hsa-miR-6780a-3p, hsa-miR-6780a-5p, hsa-miR-6785-5p, hsa-miR-6787-3p, hsa-miR-6788-5p, hsa-miR-6789-3p, hsa-miR-6796-3p, hsa-miR-6797-3p, hsa-miR-6797-5p, hsa-miR-6799-5p, hsa-miR-6801-3p, hsa-miR-6805-3p, hsa-miR-6807-5p, hsa-miR-6808-3p, hsa-miR-6808-5p, hsa-miR-6810-3p, hsa-miR-6811-5p, hsa-miR-6822-3p,
hsa-miR-6831-5p, hsa-miR-6832-3p, hsa-miR-6836-5p, hsa-miR-6845-5p, hsa-miR-6849-3p, hsa-miR-6849-5p, hsa-miR-6853-3p, hsa-miR-6858-5p, hsa-miR-6860, hsa-miR-6862-5p, hsa-miR-6868-5p, hsa-miR-6871-3p, hsa-miR-6871-5p, hsa-miR-6874-3p, hsa-miR-6875-3p, hsa-miR-6878-5p, hsa-miR-6881-3p, hsa-miR-6883-5p, hsa-miR-6884-5p, hsa-miR-6889-5p, hsa-miR-6890-3p, hsa-miR-6892-3p, hsa-miR-6893-3p, hsa-miR-6893-5p, hsa-miR-7-1-3p,
hsa-miR-7-2-3p, hsa-miR-7106-5p, hsa-miR-7111-3p, hsa-miR-7151-3p, hsa-miR-7156-3p, hsa-miR-7160-5p, hsa-miR-7162-3p, hsa-miR-744-5p, hsa-miR-759, hsa-miR-760, hsa-miR-762, hsa-miR-766-3p, hsa-miR-770-5p, hsa-miR-7703, hsa-miR-7844-5p, hsa-miR-7852-3p, hsa-miR-7853-5p, hsa-miR-7854-3p, hsa-miR-7973, hsa-miR-7977, hsa-miR-8057, hsa-miR-8063, hsa-miR-8485, hsa-miR-877-3p, hsa-miR-877-5p,
hsa-miR-885-3p, hsa-miR-887-5p, hsa-miR-888-5p, hsa-miR-889-3p, hsa-miR-922, hsa-miR-92a-3p, hsa-miR-92b-3p, hsa-miR-93-3p, hsa-miR-93-5p, hsa-miR-936, hsa-miR-940, hsa-miR-942-3p, hsa-miR-98-5p, hsa-miR-99a-3p, hsa-miR-99b-3p
